Curated Gene Ontology annotations of one organism
Evidence codes: ISS sequence or structural similarity

mitochondrial inner membrane (cellular component, GO:0005743)
- MT-CYB (Cytochrome b): located in, ISS

Organism: Hexaprotodon liberiensis
